GO term: termination of RNA polymerase II transcription
Species: Danio rerio
Database: Gene Ontology annotations
Description: A transcription termination process that completes the production of a primary RNA polymerase II transcript.
Identifier: GO:0006369
Synonyms: RNA 3'-end formation by RNA polymerase II; RNA polymerase II transcription termination; transcription termination from Pol II promoter; transcription termination from RNA polymerase II promoter
Parent terms: is a DNA-templated transcription termination; part of transcription by RNA polymerase II
Aspect: biological process
Evidence codes: IBA biological aspect of ancestor

Genes annotated directly (2):
- ssu72 (SSU72 homolog, RNA polymerase II CTD phosphatase): involved in, IBA
- polr2a (RNA polymerase II subunit A): involved in, IBA
